# inositol-3,5-bisdiphosphate-2,3,4,6-tetrakisphosphate 5-diphosphatase activity

Organism: Homo sapiens
Source: Gene Ontology annotations
Aspect: molecular function
Evidence codes: EXP inferred from experiment; IEA electronic annotation

Catalysis of the reaction: 3,5-bisdiphospho-1D-myo-inositol 2,3,4,6-tetrakisphosphate + H2O = 3-diphospho-1D-myo-inositol 1,2,4,5,6-pentakisphosphate + phosphate + 2 H+.

Genes annotated directly (2):
- NUDT3 (nudix hydrolase 3): enables, EXP PMID:10585413; EXP PMID:12370170; EXP PMID:34788624; EXP PMID:9822604; 1 more
- NUDT4 (nudix hydrolase 4): enables, IEA

Identifier: GO:0052848
Parent terms: is a inositol bisdiphosphate tetrakisphosphate diphosphatase activity
